Organism: Mus musculus
Source: Gene Ontology annotations
Aspect: cellular component
Evidence codes: IEA electronic annotation; ISO sequence orthology

Genes annotated directly (1):
- Jchain: part of, IEA; ISO

Genes annotated directly: part of, ISO (11):
Igha Igkv18-36 Igkv3-1 Igkv3-10 Igkv3-12 Igkv3-2 Igkv3-3 Igkv3-4 Igkv3-5 Igkv3-7 Igkv3-9

GO term: monomeric IgA immunoglobulin complex
A protein complex composed of two identical immunoglobulin heavy chains of an IgA isotype and two identical immunoglobulin light chains, held together by disulfide bonds, and present in the extracellular space, in mucosal areas or other tissues, or circulating in the blood or lymph.
Identifier: GO:0071748
Synonyms: monomeric IgA antibody
Parent terms: is a IgA immunoglobulin complex, circulating
